planum polare, left
Homo sapiens, Harmonizome dataset Allen Brain Atlas Adult Human Brain Tissue Gene Expression Profiles

Set type: tissue
Association: gene-tissue associations by differential expression of gene across tissues
Measurement: gene expression by microarray

High expression (109):
- MGP (matrix Gla protein)
- GOT1L1 (glutamic-oxaloacetic transaminase 1 like 1)
- S100A9 (S100 calcium binding protein A9)
- ARL4A (ARF like GTPase 4A)
- TIMM10 (translocase of inner mitochondrial membrane 10)
- GLP2R (glucagon like peptide 2 receptor)
- DCSTAMP (dendrocyte expressed seven transmembrane protein)
- KRT1 (keratin 1)
- C8orf44 (chromosome 8 putative open reading frame 44)
- ETF1 (eukaryotic translation termination factor 1)
- ATP5MC1P5 (ATP synthase membrane subunit c locus 1 pseudogene 5)
- UCMA (upper zone of growth plate and cartilage matrix associated)
- CGREF1 (cell growth regulator with EF-hand domain 1)
- EIF4A1P4 (eukaryotic translation initiation factor 4A1 pseudogene 4)
- PRPH2 (peripherin 2)
- UBE2M (ubiquitin conjugating enzyme E2 M)
- NPPA (natriuretic peptide A)
- OCA2 (OCA2 melanosomal transmembrane protein)
- NUFIP1 (nuclear FMR1 interacting protein 1)
- SLC39A4 (solute carrier family 39 member 4)
- SH3GL3 (SH3 domain containing GRB2 like 3, endophilin A3)
- CUL2 (cullin 2)
- DEFA3 (defensin alpha 3)
- S100A8 (S100 calcium binding protein A8)
- TRIML2 (tripartite motif family like 2)
- ADGRB3 (adhesion G protein-coupled receptor B3)
- RBSN (rabenosyn, RAB effector)
- COPS8 (COP9 signalosome subunit 8)
- CLDN4 (claudin 4)
- CMTM1 (CKLF like MARVEL transmembrane domain containing 1)
- AGAP1 (ArfGAP with GTPase domain, ankyrin repeat and PH domain 1)
- RCVRN (recoverin)
- DCK (deoxycytidine kinase)
- SNAPC5 (small nuclear RNA activating complex polypeptide 5)
- ACTG1 (actin gamma 1)
- GNMT (glycine N-methyltransferase)
- IFT25 (intraflagellar transport 25)
- SLC25A26 (solute carrier family 25 member 26)
- OAZ1 (ornithine decarboxylase antizyme 1)
- VTI1B (vesicle transport through interaction with t-SNAREs 1B)
- MPDZ (multiple PDZ domain crumbs cell polarity complex component)
- TSPOAP1 (TSPO associated protein 1)
- MAP2K1 (mitogen-activated protein kinase kinase 1)
- PPP1R14C (protein phosphatase 1 regulatory inhibitor subunit 14C)
- MAPT (microtubule associated protein tau)
- DDB1 (damage specific DNA binding protein 1)
- GSTO2 (glutathione S-transferase omega 2)
- ZYG11B (zyg-11 family member B, cell cycle regulator)
- SNCA (synuclein alpha)
- BHMT (betaine--homocysteine S-methyltransferase)
- RAD1 (RAD1 checkpoint DNA exonuclease)
- CZIB (CXXC motif containing zinc binding protein)
- EIF2S1 (eukaryotic translation initiation factor 2 subunit alpha)
- ADCK1 (aarF domain containing kinase 1)
- EMC4 (ER membrane protein complex subunit 4)
- LINC02880 (long independently transcribed non-coding RNA 2880)
- ARMC10 (armadillo repeat containing 10)
- CD5 (CD5 molecule)
- SGSM2 (small G protein signaling modulator 2)
- C2orf69 (chromosome 2 open reading frame 69)
- EARS2 (glutamyl-tRNA synthetase 2, mitochondrial)
- SERINC1 (serine incorporator 1)
- NLRP2 (NLR family pyrin domain containing 2)
- GOLGA5 (golgin A5)
- ANKRD20A11P (ankyrin repeat domain 20 family member A11, pseudogene)
- LOC644563
- MTR (5-methyltetrahydrofolate-homocysteine methyltransferase)
- ERLEC1P1 (endoplasmic reticulum lectin 1 pseudogene 1)
- TG (thyroglobulin)
- BABAM1 (BRISC and BRCA1 A complex member 1)
- LOC100126784
- FN3KRP (fructosamine 3 kinase related protein)
- HEMK1 (HemK methyltransferase 1, mitochondrial release factors N(5)-glutamine)
- TRAPPC2L (trafficking protein particle complex subunit 2L)
- ZNF497 (zinc finger protein 497)
- LRRC57 (leucine rich repeat containing 57)
- C5orf34 (chromosome 5 open reading frame 34)
- MTCH1 (mitochondrial carrier 1)
- CRYGA (crystallin gamma A)
- WNT10B (Wnt family member 10B)
- TFCP2 (transcription factor CP2)
- PSORS1C1 (psoriasis susceptibility 1 candidate 1)
- ANXA8 (annexin A8)
- AMN1 (antagonist of mitotic exit network 1 homolog)
- ATP5MC1 (ATP synthase membrane subunit c locus 1)
- AADAT (aminoadipate aminotransferase)
- TSR2 (TSR2 ribosome maturation factor)
- LOC100129291 (chromosome X open reading frame 49 pseudogene)
- LOC644189
- LRIF1 (ligand dependent nuclear receptor interacting factor 1)
- GOLGB1 (golgin B1)
- DSN1 (DSN1 component of MIS12 kinetochore complex)
- DAGLB (diacylglycerol lipase beta)
- CNRIP1 (cannabinoid receptor interacting protein 1)
- JADE2 (jade family PHD finger 2)
- PRPS1 (phosphoribosyl pyrophosphate synthetase 1)
- GPNMB (glycoprotein nmb)
- LOC653513 (phosphodiesterase 4D interacting protein-like)
- CFAP410 (cilia and flagella associated protein 410)
- SPC25 (SPC25 component of NDC80 kinetochore complex)
- PYDC2 (pyrin domain containing 2)
- PSMG3-AS1 (PSMG3 antisense RNA 1)
- ACOT4 (acyl-CoA thioesterase 4)
- C22orf39 (chromosome 22 open reading frame 39)
- NDUFC2 (NADH:ubiquinone oxidoreductase subunit C2)
- EIPR1 (EARP complex and GARP complex interacting protein 1)
- AHRR (aryl hydrocarbon receptor repressor)
- CFAP20 (cilia and flagella associated protein 20)
- BPNT1 (3'(2'), 5'-bisphosphate nucleotidase 1)

Low expression (501):
SMAGP, PROM2, F2RL3, ADAMTSL5, NR0B2, TBX21, TMIGD2, TMEM255B, MMP11, DOK3, ALDH3B2, LY6S-AS1, POLR1G, PRRG2, MYBL2, TPP2, RXFP3, RLN3, HSBP1L1, ACE, FOXE3, ENPP7, PRSS22, KLK15, SLC35G1,
SLC13A2, CXCR1, ELK3, CEL, HTR3C, TRIOBP, NOS3, GH1, CBLC, ZNF252P, SPOUT1, LRIT1, MYBPH, KPLCE, FLT4, XRCC3, TCL1A, TAS2R41, SCT, TRGV5, GPR157, MCHR2-AS1, AMIGO3, PGF, IGFALS,
ERN2, FAM201B, PRSS53, FAM222B, COL6A2, TTTY13, TAS2R50, SERPINB9, TAS2R46, FOXE1, DCD, JAK1, F10, TMEM201, OR2H2, PRICKLE3, INSL4, ANKRD53, MYADML, CHRNA4, HOXD11, ACTRT2, WDTC1, GPR146, MYBPC3,
KRT9, MAGEB16, VESTAR, SHOX, BARHL1, SOAT2, ORAI3, RGPD8, PTGER1, CCDC71, GLYATL1, CLEC10A, NPBWR2, LOC729173, FKBP6, LINC02908, MPIG6B, ARSD, MUC3A, LOC390760, PLA2G2D, ZBTB42, CPN1, MSLNL, GSTA3,
LINC00479, PTPRCAP, DNAAF3, MAGEB1, GJA9, MUL1, YIF1B, PHF12, OR8H3, MARVELD2, IL12RB1, OASL, TRIM21, SPRR1A, NPC1L1, ZIC3, ZNF428, SSTR4, PRDM7, ANO7, CXCR3, DHX34, ALOXE3, TNFRSF18, NUDT8,
PRSS45P, CEACAM4, PHF7, BHLHA15, ADRA2B, CIROZ, TROAP, ACTRT1, C4orf33, PICSAR, SPATA25, KCND1, CSF2RB, SOS1, LOC401176, C16orf78, OXT, DGKQ, PKN3, KRTAP20-2, KASH5, TP73, SPATC1, SIAH1, FGF8,
FCN1, MNX1, XPNPEP2, OR5AP2, LTB4R2, CALML5, HOXB9, XYLT2, FGFBP1, PPP1R27, SLC22A25, TRIP10, PTPN23, NTN3, TFCP2L1, EIF3B, BTN2A3P, RAC3, SEMG1, UBE4A, FER1L5, POFUT2, CYP4A11, CTRC, NAPSA,
GAB4, MIR1-1HG, CDA, TIGD4, TXLNGY, UNC93B5, MIER3, ARSI, FLNC, OR4X1, MRPL52, SUPT20H, GABRP, FERD3L, APOBEC3D, TBX5, GFI1B, OR5C1, NFATC1, UPK3B, SPIB, DEFB4A, LINC00467, GAL3ST2, UTF1,
ZNF718, SERPINB9P1, GPR32, RBPJL, DKKL1, ART5, FAM131C, MRGPRE, ALPP, BPIFB2, SPHK1, RCC1, ETV3, ALG12, ZNF703, MIP, CCDC166, SETMAR, TJP3, POM121L12, LINC01144, MYEOV, LHB, OR8U9, PPY,
PROX2, C5orf46, CNR2, PI3, OR4D6, INS, TRPT1, ZCCHC10, ZNF37A, ANGPT4, ESRRB, KRTAP12-1, GZMB, NCF1C, FKBP4, DNAH17, GPR35, IRAK2, MAGEC2, LENG9, MAP3K1, LMX1A, MNX1-AS1, CACNG5, FAM187B,
SLC30A2, IL18BP, MGC34800, SHH, LOC90246, LINC02875, SPRY3, TAC4, LCE2A, NTN1, SGCA, STK26, RTL4, ZNF615, LRRC30, HMX1, HOXC11, TTLL8, SLC11A1, TONSL, ZNF687, MAP1LC3B, RIPPLY1, LYL1, SMIM22,
ERVV-1, CYP27C1, APOL5, ACSM2B, ATG4A, ANKLE1, FOXA3, LEMD2, NCR1, LOC100128816, KLK12, LOC400553, EHMT1, C12orf56, NAT1, NTMT2, PRR21, SERINC4, MMP25, GIPC3, DCXR, NR5A2, H1-0, FZD10-AS1, IGFLR1,
HOXA4, MROH6, FBXL19-AS1, GUCY2GP, LINC01548, WDR75, FREY1, TBCEL, OCLM, KRTAP21-2, PERM1, CD8B, TYMP, ZNF805, NPSA, OPN1LW, OPN1SW, TPSG1, VCF1, KCNV2, NAPSB, TNFAIP8, TYSND1, FSCN2, SFRP5,
SLC4A1, LRRC8A, TXNDC15, LINC02076, SLC39A7, GIP, IRGC, ZNF843, SYDE1, POLR2J2, C2CD4A, CD274, TLX1NB, FAM43A, PDE6G, SH2B2, SPRY4, HYAL1, GABRR1, SPATA31G1, ESR1, C1QTNF1, LOC646513, PRR35, ACE2,
LILRB5, IRX1, TSPAN32, PHKA2, OR6W1P, CD40, ABHD11, GPR3, CHAD, CDKN2A-AS1, ZNF271P, SBK2, CLEC11A, FMO1, SUN5, KLHDC7B, TAP2, RIN3, PRR23A, BIN3-IT1, ZIC4, GATA1, CELA2A, ELN, SLC22A12,
LOC401480, HTR1B, SUPT20HL1, LRP5, CEP85L, CDX1, ZBED1, THOC6, ATP2A3, FOXB2, MGAT1, KISS1, C20orf204, PLEKHN1, FBH1, PLA2G4F, SPATA31E1, ORM2, KLHDC7A, ZDHHC8, CASP16P, C1QTNF8, ZNF672, NRTN, PNP,
ZNF157, CCDC78, CDK3, ASPSCR1, CRB3, SMTNL2, TNRC18, DND1P2, MXD3, EXOC3L1, MTA2, NUTM2E, CSAG3, LHX9, BICRA, GDPD4, OR2T27, MBD3L3, ZNF385A, OR6C74, HID1, TMEM252, TSPAN10, DUXA, REM2,
TAS2R60, LOC100130100, AGAP2-AS1, PITX3, MTRR, GPHB5, KRTAP19-1, PPY2P, RNASE4, NPY6RP, NKG7, TOR4A, IZUMO1R, ASB10, KRTAP19-5, PRF1, SMAD6, GBGT1, LDLRAD2, GGT1, TZMP1, TMEM114, ADCY4, CALHM3, EMILIN1,
ZIC1, MEIS3P1, CLPS, SORBS3, EIF5A, FAM110D, RUNX3, PTH2, RIPOR3, ALOX15B, RNF187, N4BP1, WARS2, TRIM40, OR4A15, IRX6, OR6N2, ELOA3P, TBX6, VHRT, S1PR1, TRABD, MAX, BIRC6, LRRC49,
KBTBD13, DEFB128, PLAUR, OR3A1, MUC1, PMEL, IFNA16, HAPLN3, TPTEP1, ADGRD2, CLDN9, WWOX, OR4P4, TAS2R39, ITGAL, CEACAM16, OBP2B, GPHA2, CCL21, NBR2, IGLL1, BRD10, FBXO24, HASPIN, PLIN4,
FCAMR
